Organism: Homo sapiens
Source: Harmonizome dataset CellMarker Gene-Cell Type Associations
Set type: cell type
Association: gene-cell type associations by data aggregation
Measurement: association by data aggregation

Genes (8):
CD4 CTLA4 ENTPD1 FOXP3 GPA33 IL2RA NT5E TNFRSF18

Gene list: Regulatory T(Treg) cell_Large Intestine_Human
Regulatory T(Treg) cell cell from Large Intestine tissue from Human (CL_0000815) (CellMarker)
